# increased activation of mitotic spindle assembly checkpoint

Organism: Schizosaccharomyces pombe
Source: PomBase single-locus phenotype annotations

A cell cycle checkpoint phenotype in which the mitotic spindle assembly checkpoint is activated more frequently than normal, typically under conditions that do not cause checkpoint activation in wild-type cells. The mitotic spindle assembly checkpoint normally delays the metaphase/anaphase transition of a mitotic nuclear division until the spindle is correctly assembled and chromosomes are attached to the spindle.

Genes whose perturbation gives this phenotype (30):
- alm1 (nucleoporin Alm1): alm1delta (deletion, microscopy) PMID:28974540
- alp14 (microtubule polymerase alp14): alp14delta (deletion, Other) PMID:11432827
- alp5 (chromatin-remodeling complex subunit Arp4): alp5-1134 (amino_acid_mutation, Not assayed or wild type, microscopy) PMID:15483052
- alp7 (kinetochore-associated protein Alp7): alp7-5A-b (amino_acid_mutation, Not assayed or wild type, Other) PMID:24937146; alp7-738 (unknown, Not assayed or wild type, microscopy) PMID:14742702; alp7delta (deletion, microscopy) PMID:12951601
- asp1 (inositol hexakisphosphate kinase/inositol pyrophosphate synthase): asp1-D333A (amino_acid_mutation, Not assayed or wild type, microscopy) PMID:27697865
- cnp3 (centromere protein): cnp3-T28E (amino_acid_mutation, Not assayed or wild type, microscopy) PMID:29180432
- ctf1 (cleavage and polyadenylation specificity factor complex subunit Ctf1): ctf1delta (deletion, microscopy) PMID:28567704
- cut7 (kinesin-5 family plus-end directed microtubule motor, bimC subfamily Cut7): cut7-ts (unknown, Not assayed or wild type, microscopy) PMID:11950879
- dam1 (DASH complex subunit Dam1): dam1delta (deletion, microscopy) PMID:16079915
- dhc1 (dynein heavy chain, minus-end directed microtubule motor Dhc1): dhc1delta (deletion, Other) PMID:17561805
- dis3 (3'-5' exoribonuclease subunit Dis3): dis3-54 (amino_acid_mutation, Not assayed or wild type, microscopy) PMID:17380189
- dlc1 (dynein light chain Dlc1): dlc1delta (deletion, Other) PMID:17561805
- eso1 (mitotic cohesin N-acetyltransferase/DNA polymerase eta Eso1 fusion protein): eso1-G799D (amino_acid_mutation, Not assayed or wild type, microscopy) PMID:10779336
- fta2 (CENP-P family protein Fta2): fta2-291 (amino_acid_mutation, Not assayed or wild type, microscopy) PMID:16855021
- klp5 (kinesin-8 family plus-end directed microtubule motor Klp5): klp5delta (deletion, microscopy) PMID:12426374; klp5+ (wild_type, Overexpression, cell growth assay) PMID:11967147
- klp6 (kinesin-8 family plus-end directed microtubule motor Klp6): klp6+ (wild_type, Overexpression, cell growth assay) PMID:11967147
- mde4 (microtubule-site clamp monopolin complex subunit Mde4): mde4delta (deletion, microscopy) PMID:19523829
- mis19 (protein Mis19): kis1-1 (amino_acid_mutation, Not assayed or wild type, microscopy) PMID:25375240
- mis4 (adherin Mis4): mis4-242 (amino_acid_mutation, Not assayed or wild type, microscopy) PMID:11882285
- mph1 (dual-specificity protein kinase Mph1): mph1-kd (amino_acid_mutation, Not assayed or wild type, cell growth assay) PMID:22184248; cnp3C-mph1 (fusion_or_chimera, Overexpression, Other) PMID:22660415
- msd1 (microtubule-anchoring factor Msd1): msd1delta (deletion, microscopy) PMID:17486116
- mto1 (gamma tubulin complex linker Mto1): mto1delta (deletion, Other) PMID:17881496
- nda3 (beta-1 tubulin): nda3-1828 (unknown, Not assayed or wild type, microscopy) PMID:16394105; nda3-KM311 (amino_acid_mutation, Not assayed or wild type, microscopy) PMID:11950879
- ndc80 (protein Ndc80): ndc80-21 (amino_acid_mutation, Not assayed or wild type, microscopy) PMID:21256022
- nsk1 (Clp1-interacting, microtubule plus-end binding Nsk1): nsk1delta (deletion, microscopy) PMID:22065639
- peg1 (CLASP family microtubule-associated protein): cls1-28 (amino_acid_mutation, Not assayed or wild type, microscopy) PMID:31615768
- pfs2 (mRNA cleavage and polyadenylation specificity factor complex, WD repeat protein Pfs2): pfs2-3169 (unknown, Not assayed or wild type, microscopy) PMID:15743824
- spc7 (outer kinetochore KNL network protein, KNL-1 family member, blinkin, Spc7): spc7-23 (nucleotide_mutation, Not assayed or wild type, cell growth assay) PMID:17442892
- swi6 (heterochromatin (HP1) family chromodomain protein Swi6): swi6delta (deletion, Other) PMID:9864354
- wee1 (protein kinase Wee1): wee1delta (deletion, microscopy) PMID:38166399

Identifier: FYPO:0002638
Synonyms: activation of mitotic spindle assembly checkpoint increased; increased activation of mitotic cell cycle spindle assembly checkpoint; increased mitotic cell cycle spindle assembly checkpoint activation
Parent terms: is a abnormal mitotic spindle assembly checkpoint
